Gene set: Human betaherpesvirus 5 membrane glycoprotein UL11 (gene: UL11)
Species: Homo sapiens
Database: Enrichr library Virus-Host PPI P-HIPSTer 2020
Set type: human proteins that interact, or are predicted to interact, with a virus or viral protein
Resource: http://phipster.org/

Genes (100):
- ADRB2 (adrenoceptor beta 2)
- ALPK2 (alpha kinase 2)
- ALPK3 (alpha kinase 3)
- ARHGEF4 (Rho guanine nucleotide exchange factor 4)
- ARRB2 (arrestin beta 2)
- ATM (ATM serine/threonine kinase)
- B2M (beta-2-microglobulin)
- BAG3 (BAG cochaperone 3)
- BRCA1 (BRCA1 DNA repair associated)
- BTN3A2 (butyrophilin subfamily 3 member A2)
- CADM2 (cell adhesion molecule 2)
- CADM3 (cell adhesion molecule 3)
- CD200R1 (CD200 receptor 1)
- CD200R1L (CD200 receptor 1 like)
- CD300LD (CD300 molecule like family member d)
- CD7 (CD7 molecule)
- CD83 (CD83 molecule)
- CD8A (CD8 subunit alpha)
- CDK2 (cyclin dependent kinase 2)
- CEACAM16 (CEA cell adhesion molecule 16, tectorial membrane component)
- CEACAM21 (CEA cell adhesion molecule 21)
- CRTAM (cytotoxic and regulatory T cell molecule)
- CSNK2A1 (casein kinase 2 alpha 1)
- DSCAM (DS cell adhesion molecule)
- EGFR (epidermal growth factor receptor)
- ELAVL1 (ELAV like RNA binding protein 1)
- EP300 (EP300 lysine acetyltransferase)
- EZR (ezrin)
- FCMR (Fc mu receptor)
- FN1 (fibronectin 1)
- GPA33 (glycoprotein A33)
- GRB2 (growth factor receptor bound protein 2)
- GSK3B (glycogen synthase kinase 3 beta)
- HAVCR1 (hepatitis A virus cellular receptor 1)
- HEPACAM (hepatic and glial cell adhesion molecule)
- HHLA2 (HHLA2 member of B7 family)
- ICOS (inducible T cell costimulator)
- ICOSLG (inducible T cell costimulator ligand)
- IGSF11 (immunoglobulin superfamily member 11)
- IGSF8 (immunoglobulin superfamily member 8)
- IGSF9B (immunoglobulin superfamily member 9B)
- ILDR1 (immunoglobulin like domain containing receptor 1)
- ITGA4 (integrin subunit alpha 4)
- KALRN (kalirin RhoGEF kinase)
- KAZALD1 (Kazal type serine peptidase inhibitor domain 1)
- KIR3DS1 (killer cell immunoglobulin like receptor, three Ig domains and short cytoplasmic tail 1)
- LILRB1 (leukocyte immunoglobulin like receptor B1)
- LILRB2 (leukocyte immunoglobulin like receptor B2)
- LILRB5 (leukocyte immunoglobulin like receptor B5)
- MPZL2 (myelin protein zero like 2)
- MPZL3 (myelin protein zero like 3)
- MSN (moesin)
- MUSK (muscle associated receptor tyrosine kinase)
- NCR2 (natural cytotoxicity triggering receptor 2)
- NECTIN4 (nectin cell adhesion molecule 4)
- NEXN (nexilin F-actin binding protein)
- NPM1 (nucleophosmin 1)
- NRG2 (neuregulin 2)
- PGF (placental growth factor)
- PSG11 (pregnancy specific beta-1-glycoprotein 11)
- PSG2 (pregnancy specific beta-1-glycoprotein 2)
- PSG4 (pregnancy specific beta-1-glycoprotein 4)
- PSG8 (pregnancy specific beta-1-glycoprotein 8)
- PSMD4 (proteasome 26S subunit ubiquitin receptor, non-ATPase 4)
- ROR2 (ROR family WNT receptor 2)
- SCN2B (sodium voltage-gated channel beta subunit 2)
- SCN4B (sodium voltage-gated channel beta subunit 4)
- SFN (stratifin)
- SIGLEC1 (sialic acid binding Ig like lectin 1)
- SIGLEC15 (sialic acid binding Ig like lectin 15)
- SIGLEC6 (sialic acid binding Ig like lectin 6)
- SIRPB2 (signal regulatory protein beta 2)
- SIRPD (signal regulatory protein delta)
- SLAMF7 (SLAM family member 7)
- SLAMF8 (SLAM family member 8)
- SLAMF9 (SLAM family member 9)
- SRC (SRC proto-oncogene, non-receptor tyrosine kinase)
- STAT1 (signal transducer and activator of transcription 1)
- STAT3 (signal transducer and activator of transcription 3)
- TMIGD1 (transmembrane and immunoglobulin domain containing 1)
- TP53 (tumor protein p53)
- TRA (T cell receptor alpha locus)
- TRB (T cell receptor beta locus)
- TREM2 (triggering receptor expressed on myeloid cells 2)
- TREML4 (triggering receptor expressed on myeloid cells like 4)
- TRGV3 (T cell receptor gamma variable 3)
- TRIB3 (tribbles pseudokinase 3)
- TTN (titin)
- UBC (ubiquitin C)
- UBD (ubiquitin like modifier D)
- VCAM1 (vascular cell adhesion molecule 1)
- VSIG8 (V-set and immunoglobulin domain containing 8)
- VSTM2B (V-set and transmembrane domain containing 2B)
- VSTM4 (V-set and transmembrane domain containing 4)
- YWHAB (tyrosine 3-monooxygenase/tryptophan 5-monooxygenase activation protein beta)
- YWHAE (tyrosine 3-monooxygenase/tryptophan 5-monooxygenase activation protein epsilon)
- YWHAG (tyrosine 3-monooxygenase/tryptophan 5-monooxygenase activation protein gamma)
- YWHAH (tyrosine 3-monooxygenase/tryptophan 5-monooxygenase activation protein eta)
- YWHAQ (tyrosine 3-monooxygenase/tryptophan 5-monooxygenase activation protein theta)
- YWHAZ (tyrosine 3-monooxygenase/tryptophan 5-monooxygenase activation protein zeta)
